Organism: Homo sapiens
Source: Enrichr library Jensen TISSUES
Set type: genes or proteins expressed in a tissue or cell type
Resource: http://tissues.jensenlab.org/

Genes (14):
5S, CTDP1, ECM1, GTF2IRD2, GTF2IRD2B, LXN, METAP1, METAP2, NFS1, POLR2A, RPL21, RPN2, RPS9, TAMM41

Gene list: Microsporidian
